# nimodipine pharmacodynamics pathway

Organism: Homo sapiens
Source: Rat Genome Database Pathway Ontology annotations
Evidence codes: EXP inferred from experiment

The pathway of nimodipine-target interaction and of the biochemical or physiological responses to drug. Genetic variations can cause differences in the response of the organism to the drug.

Genes annotated directly: EXP from SMPDB (60):
- ABCC8 (ATP binding cassette subfamily C member 8)
- ABCC9 (ATP binding cassette subfamily C member 9)
- ADRB1 (adrenoceptor beta 1)
- AGTR1 (angiotensin II receptor type 1)
- ALG10B (ALG10 alpha-1,2-glucosyltransferase B)
- ATP1A1 (ATPase Na+/K+ transporting subunit alpha 1)
- ATP1A2 (ATPase Na+/K+ transporting subunit alpha 2)
- ATP1A3 (ATPase Na+/K+ transporting subunit alpha 3)
- ATP1A4 (ATPase Na+/K+ transporting subunit alpha 4)
- ATP1B1 (ATPase Na+/K+ transporting subunit beta 1)
- ATP1B2 (ATPase Na+/K+ transporting subunit beta 2)
- ATP1B3 (ATPase Na+/K+ transporting subunit beta 3)
- ATP1B4 (ATPase Na+/K+ transporting family member beta 4)
- ATP2A2 (ATPase sarcoplasmic/endoplasmic reticulum Ca2+ transporting 2)
- CACNA1C (calcium voltage-gated channel subunit alpha1 C)
- CACNA1G (calcium voltage-gated channel subunit alpha1 G)
- CACNA1H (calcium voltage-gated channel subunit alpha1 H)
- CACNA2D2 (calcium voltage-gated channel auxiliary subunit alpha2delta 2)
- CACNB1 (calcium voltage-gated channel auxiliary subunit beta 1)
- CALM1 (calmodulin 1)
- CHRM2 (cholinergic receptor muscarinic 2)
- DLG1 (discs large MAGUK scaffold protein 1)
- FXYD2 (FXYD domain containing ion transport regulator 2)
- HCN4 (hyperpolarization activated cyclic nucleotide gated potassium channel 4)
- ITPR1 (inositol 1,4,5-trisphosphate receptor type 1)
- KCNA5 (potassium voltage-gated channel subfamily A member 5)
- KCND3 (potassium voltage-gated channel subfamily D member 3)
- KCNE1 (potassium voltage-gated channel subfamily E regulatory subunit 1)
- KCNE2 (potassium voltage-gated channel subfamily E regulatory subunit 2)
- KCNH2 (potassium voltage-gated channel subfamily H member 2)
- KCNIP2 (potassium voltage-gated channel interacting protein 2)
- KCNJ11 (potassium inwardly rectifying channel subfamily J member 11)
- KCNJ2 (potassium inwardly rectifying channel subfamily J member 2)
- KCNJ3 (potassium inwardly rectifying channel subfamily J member 3)
- KCNJ4 (potassium inwardly rectifying channel subfamily J member 4)
- KCNJ5 (potassium inwardly rectifying channel subfamily J member 5)
- KCNJ8 (potassium inwardly rectifying channel subfamily J member 8)
- KCNK1 (potassium two pore domain channel subfamily K member 1)
- KCNQ1 (potassium voltage-gated channel subfamily Q member 1)
- MYLK (myosin light chain kinase)
- PLCB1 (phospholipase C beta 1)
- PLN (phospholamban)
- PRKACA (protein kinase cAMP-activated catalytic subunit alpha)
- PRKAR1A (protein kinase cAMP-dependent type I regulatory subunit alpha)
- RYR2 (ryanodine receptor 2)
- SCN5A (sodium voltage-gated channel alpha subunit 5)
- SLC8A1 (solute carrier family 8 member A1)
- SNTA1 (syntrophin alpha 1)
- SNTB1 (syntrophin beta 1)
- SNTB2 (syntrophin beta 2)
- TNNC1 (troponin C1, slow skeletal and cardiac type)
- TNNC2 (troponin C2, fast skeletal type)
- TNNI1 (troponin I1, slow skeletal type)
- TNNI2 (troponin I2, fast skeletal type)
- TNNI3 (troponin I3, cardiac type)
- TNNT1 (troponin T1, slow skeletal type)
- TNNT2 (troponin T2, cardiac type)
- TNNT3 (troponin T3, fast skeletal type)
- TPM1 (tropomyosin 1)
- TPM2 (tropomyosin 2)

Identifier: PW:0001901
Parent terms: is a nimodipine drug pathway
